Prostate stem cell, Prostate
Mus musculus, CellMarker 2.0

Cell Ontology: CL:0002339
Papers: Generation of a prostate from a single adult stem cell. Nature 2008 (PMID 18946470) | Identification of CD166 as a surface marker for enriching prostate stem/progenitor and cancer initiating cells. PloS one 2012 (PMID 22880034)
Tissue: Prostate
Condition: normal

Marker genes (6):
- Ly6a (lymphocyte antigen 6 family member A): reported as Sca-1; experiment (PMID 18946470)
- Cd44 (CD44 antigen): experiment (PMID 18946470)
- Lin: experiment (PMID 18946470)
- Kit (Kit proto-oncogene receptor tyrosine kinase): reported as CD117; experiment (PMID 18946470)
- Prom1 (prominin 1): reported as CD133; experiment (PMID 18946470)
- Alcam (activated leukocyte cell adhesion molecule): reported as CD166; experiment (PMID 22880034)
